# PMC10377024__F2

Organism: Homo sapiens
Source: Harmonizome dataset PFOCR Pathway Figure Associations 2024
Set type: pathway
Association: protein-pathway associations extracted from figures in published literature
Measurement: association by literature curation

Landscape of Genetic Mutations in Appendiceal Cancers (Pathway Figure Optical Character Recognition, )

Genes (33):
APC, ATM, ATR, BRAF, CDKN1A, CTNNB1, EGF, EGFR, FLT3, GNA11, GNAS, GRB2, GSK3B, HGF, HRAS, KRAS, LRP5, LRP6, MYC, NOTCH1, NOTCH3, NOTCH4, PLCG2, PTEN, RALGDS,
RHO, SMAD2, SMAD3, SMAD4, TGFA, TGFBR1, TGFBR2, TP53

Study: PMC10377024
Link: https://pfocr.wikipathways.org/figures/PMC10377024__F2.html
